# lipoate biosynthesis and incorporation

Organism: Homo sapiens
Source: HumanCyc, ConsensusPathDB

Genes (3):
LIPT1, MRPL30, LIAS
